GO term: base-excision repair
Species: Mus musculus
Database: Gene Ontology annotations
Description: In base excision repair, an altered base is removed by a DNA glycosylase enzyme, followed by excision of the resulting sugar phosphate. The small gap left in the DNA helix is filled in by the sequential action of DNA polymerase and DNA ligase.
Identifier: GO:0006284
Synonyms: BER
Parent terms: is a DNA repair
Child terms with annotated genes: base-excision repair, AP site formation (9); base-excision repair, gap-filling (5); telomere maintenance via base-excision repair (1)
Aspect: biological process
Evidence codes: IBA biological aspect of ancestor; IDA direct assay; IEA electronic annotation; IMP mutant phenotype; ISO sequence orthology; ISS sequence or structural similarity; TAS traceable author statement

Genes annotated directly (22):
- Ogg1 (8-oxoguanine DNA-glycosylase 1): acts upstream of or within, IMP PMID:10570187; IDA PMID:9207108 | involved in, IEA; ISO
- Rpa3 (replication protein A3): involved in, IBA; IEA; ISO
- Tdg (thymine DNA glycosylase): involved in, IDA PMID:21817016; ISS; IEA; ISO
- Hmga2 (high mobility group AT-hook 2): involved in, ISS; ISO
- Xpa (xeroderma pigmentosum, complementation group A): involved in, IBA
- Parp1 (poly (ADP-ribose) polymerase family, member 1): acts upstream of or within, IMP PMID:11948190 | involved in, IEA
- Polg (polymerase (DNA directed), gamma): involved in, ISS; ISO
- Neil1 (nei endonuclease VIII-like 1 (E. coli)): involved in, IEA; IBA; ISO
- Apex2 (apurinic/apyrimidinic endonuclease 2): involved in, IBA
- Xrcc1 (X-ray repair complementing 1): involved in, IEA; IBA; ISO
- Pnkp (polynucleotide kinase 3'- phosphatase): involved in, IBA
- Mutyh (mutY DNA glycosylase): involved in, IEA; IBA
- Hmgb1 (high mobility group box 1): involved in, IMP PMID:17803946
- Neil3 (nei like 3 (E. coli)): involved in, IDA PMID:20185759; IEA; IBA; ISO
- Parp2 (poly (ADP-ribose) polymerase family, member 2): acts upstream of or within, IMP PMID:11948190 | involved in, IEA
- Huwe1 (HECT, UBA and WWE domain containing 1): involved in, ISS; IBA; ISO
- Smug1 (single-strand selective monofunctional uracil DNA glycosylase): involved in, IEA; IBA; ISO; ISS PMID:12718543
- Mpg (N-methylpurine-DNA glycosylase): acts upstream of or within, IMP PMID:15177041; IMP PMID:9371767 | involved in, IEA; IBA
- Apex1 (apurinic/apyrimidinic endonuclease 1): involved in, IBA; IEA; ISO
- Sirt6 (sirtuin 6): involved in, IMP PMID:16439206
- Polb (polymerase (DNA directed), beta): acts upstream of or within, TAS PMID:10789676 | involved in, ISS; IBA; IEA; ISO
- Usp47 (ubiquitin specific peptidase 47): involved in, ISS; ISO

Genes annotated directly: involved in, ISO (4):
- Hmga1 (high mobility group AT-hook 1)
- Lig1 (ligase I, DNA, ATP-dependent)
- Lig3 (ligase III, DNA, ATP-dependent)
- Xrcc4 (X-ray repair complementing 4)

Genes annotated directly: involved in, IEA (4):
Fen1, Neil2, Nthl1, Rps3

Genes annotated directly: involved in, IEA; ISO (4):
Ercc6 Lig4 Wrn Ung

Genes annotated directly: involved in, ISS; IEA; ISO (4):
Rpa1, Polq, Rpa2, Dna2

Further genes annotated to more specific terms (9):
- Cul4a (cullin 4A)
- Poll (polymerase (DNA directed), lambda)
- Dcaf1 (DDB1 and CUL4 associated factor 1)
- Pole (polymerase (DNA directed), epsilon)
- Ddb1 (damage specific DNA binding protein 1)
- Pcna (proliferating cell nuclear antigen)
- Rbx1 (ring-box 1)
- Pold1 (polymerase (DNA directed), delta 1, catalytic subunit)
- Ercc5 (excision repair cross-complementing rodent repair deficiency, complementation group 5)
